Transcription factor: EGR1 (early growth response 1)
Species: Homo sapiens
Database: ChEA3 tissue library, breast
Content: genes co-expressed with the factor in samples of this tissue

Co-expressed genes (300):
FOS EGR2 JUN CX3CL1 NR4A1 LMOD1 ZFP36 EGR3 DUSP1 CBX7 SOCS3 MYH11 AQP1 ACTA2 CNN1 PER2 ISM1 ADGRA2 KLF2 MFAP4 ARID5A LIMS2 ADAMTS5 ZFP36L1 RERE
CDH5 LTBP4 DCHS1 RASIP1 CD34 TRIB1 HSPA12B FOSB BTG2 SERPING1 SCN4B SPARCL1 PPP1R12B CD93 SLIT3 SKI ARHGEF40 RAI2 TNS2 ADGRL4 WDTC1 VWF LTBP2 SMYD1 ARHGEF15
ATF3 TNS1 PTPRB PLVAP TGFBR3 AL513122.2 SYNPO FMO2 PDZRN3 CLEC14A HLF CIC SRF LDB2 TNXB EPAS1 KCTD12 DIPK2B ENG GIMAP6 AC255361.1 CYYR1 SEMA3G ZBTB4 ANGPTL2
TEK NISCH STAC2 AK5 MOCS1 SORBS3 ADAM33 PODN TNN PNMA8B SUN2 HSPG2 CALCOCO1 VAMP2 KIAA1217 LTBP3 KLF4 ZDHHC1 ARHGEF17 FILIP1L A2M DENND2B PDLIM3 NOTCH4 ADCY4
NOTCH3 CPXM2 TIE1 SYNM ZNF853 ENTREP1 CSRP1 IGSF10 SPRY1 NDRG2 KANK3 KDR ECM2 ADRA2A PER1 ZNF423 PLPP3 EBF1 CXCL12 CD300LG EZH1 ADD1 DCN MYLK OXTR
PLEKHA4 RALGDS HIC1 H6PD RASL12 NTN4 LAMB2 PDE2A JAM2 RAMP2 GSN SASH1 RP11-958N24.1 NFIC SELENON DLL4 BOC CCL14 AHDC1 GIMAP8 HDAC5 LRP1 TCF4 EMCN RHOJ
ISLR JUNB STAT5A SLC27A1 WDR81 DAAM2 PECAM1 KIT ROBO4 LHFPL6 ITIH5 EFS KLF6 SSPN KLF9 PALM GPRC5B DAB2IP TCN2 MEOX1 CACHD1 RGL1 SCARA5 FES TPPP
SYNPO2 PDGFD ARHGEF34P C1R RHOB IGF2 VEGFD ZYX DEPP1 ARID5B ZBTB47 PLPP1 ZCCHC24 APOLD1 CHL1 PALMD SOX18 S1PR1 CYGB SH2D3C NES HSPB6 ZFP36L2 GALNT16 PDGFRB
ACVRL1 PLSCR4 CSRNP1 GJA4 TLE2 SORBS1 DOC2B ECE1 ARAP3 AOC3 OLFML1 FCGRT MEF2D CLDN5 PDK4 RUNX1T1 ATF7 C1RL MRGPRF PEAR1 SNRK GNG7 PCDH12 MIDN IGF1
CRTC3 RAPGEF3 ARHGAP31 FBLN5 TRABD2B FXYD6 C1QTNF1 ITGA7 DPT FCGBP COL15A1 ARHGEF25 SERPINF1 SMOC2 GLI3 MAP3K6 C17orf107 IRAG1 GPIHBP1 COL14A1 TSHZ3 PNPLA2 TGFB1I1 CASKIN2 LRP5
MEOX2 ITPKB TIMP3 ATN1 TACR1 EGFLAM NPR1 EDN3 CSF1R RAB3IL1 ECSCR HDAC7 MAPKBP1 FLT1 PHLDB1 CTIF STAT6 CAMTA2 EHD2 TNFSF12 APBB1 CD36 SCAP TSHZ2 IGHA2
ECRG4 WASF2 NCOR2 CYB5R3 ACKR1 EGFL7 DOCK6 CTSO PALD1 PIP5K1C FZD7 NFIA CFD SP2 MINK1 ARHGEF10L FXYD1 SCRN2 NUCB1 PLD2 ZNF219 CCDC80 TEF RP11-949J7.8 GDF10
